# NKX2-8 (NK2 homeobox 8)

Organism: Homo sapiens
Source: ChEA3 tissue library, osteoblast
Content: genes co-expressed with the factor in samples of this tissue

Co-expressed genes (300):
TRIM55, CST5, GNAZ, HBZP1, PPP1R2C, LTK, CHTF18, TNFRSF13C, ACTA1, FOXR1, FOXD3, TBX20, MNX1, NES, ACTC1, NOG, RP11-872D17.8, KIF18B, MYMK, L1CAM, LHX6, ACTB, LMNB2, POU4F1, XIRP2,
ARHGAP33, SOX8, BMP7, CNTROB, SOX21, TAC3, LAD1, IRS4, TNNI1, NOS3, MYOD1, AC006548.26, AC073464.11, AP000362.1, CASP1P1, CH17-60O17.1, CH17-60O17.4, CTD-2272G21.1, CTD-2526L21.2, CTD-2587H24.4, CTD-2651B20.2, CYP4F32P, DUX4L10, DUX4L11, DUX4L14,
DUX4L15, ENSAP3, FAM8A3P, FGFR1OP2P1, GAGE12C, GAGE12D, GKN3P, HBZ, HMGB1P29, IGHV3-79, IGLV3-29, IGLV7-46, KRTAP8-2P, LA16C-349E11.1, MAGEB2, MGAT2P1, MRPL50P1, MTCO2P4, MYCLP2, NCOR1P3, OR8S21P, PPP1R2P5, RP11-1149M3.2, RP11-130N24.2, RP11-16F15.4,
RP11-179A10.3, RP11-197B12.1, RP11-294C11.11, RP11-300I6.5, RP11-366M4.14, RP11-408E5.4, RP11-432M8.19, RP11-544M22.3, RP11-636N17.1, RP11-983G14.2, RP4-607J2.1, RPL7P3, RPP40P2, SSR1P2, TRBV12-2, TRIM43CP, UGT1A5, UNCX, USP17L12, USP17L21, VDAC1P12, VN1R91P, IGHV3-42, PPP1R26P3, RP1-66C13.4,
RP11-294C11.3, TRIM51BP, SHD, VGLL2, RP6-24A23.6, GATA5, MYF5, OR10R3P, RAPSN, MEPE, PDX1, WT1, PAX7, ELAVL2, RP1-302G2.5, GPR179, RP11-320N7.1, F13A1, CHRND, AC006022.4, AF238380.8, FAM166AP1, FGF4, FIGLA, IL6RP1,
MS4A13, OR7E83P, RP11-230C9.1, RP5-1100H13.3, RP5-831C21.1, SPIC, TRIM49D1, YY1P1, C6orf15, TLNRD1, NCAPGP2, ASB5, MYL1, XAGE1A, MYH7, KCNH2, LBX1, BECN2, UTF1, SP9, MYL2, CBFA2T3, NPY5R, POLE, PRRT4,
CAV3, NKX2-1, BPIFA1, CDH15, CIR1P2, SMYD1, MSTN, HOXB8, PAGE2, ADGRA1, GABRA3, MYBPC1, MYOG, NOP56P2, AMH, ALPK3, HOXB5, MAGEB6, HOXB6, AVPR2, SBK2, KCNQ2, CDX2, CHRNA1, MYL11,
OR2W3, WNT3A, KLHL41, PRAME, BEND4, DDX12P, FNDC5, NGFR, DUSP9, EPHA7, ILF3, UTS2R, ELMOD1, HS3ST5, SGCA, TNNT2, SFRP5, FITM1, RPL26P3, CAMKV, NKX2-4, MMP9, CT45A10, RP11-775A1.2, MYO18B,
TNNC1, MYBPH, RP11-723C11.2, KLK8, HOXB9, UHRF1, SAGE1, DUSP13B, FLT4, GZMB, HOXB3, PRR35, LMNB1, KLK6, NRAP, DUX4L13, GH2, IGHVII-65-1, IGFBPL1, CKM, HMX1, OLIG2, FUS, MAPK15, SLC22A31,
TCF15, GATA4, SAP25, SLC5A4, MB, NNAT, WDR90, RP11-22B23.2, SLC35F3, MAGEA4, JPH1, ARPP21, MAGEA2, KREMEN2, TMEFF1, C21orf58, RASGRF2, MAGEA1, KLHL40, PRR22, SRSF2, PAGE5, MSH5-SAPCD1, PITX3, BRD9,
RP11-315D16.2, MYO3A, CHRNG, DLL1, GALNT13, TICRR, LRCH4, ARHGAP19, RAD9A, ADGRG6, MGAT5B, TRIM58, GATM, LYL1, PIF1, NKX3-2, CORO7, ARHGAP4, MPO, GPC2, HOOK1, MYF6, VSIG2, CLDN4, CD274,
REC8, AC079987.2, RP13-26D14.2, TRGV2, DUSP4, FAM163B, RBFOX1, TP73, ESPL1, SKP2, RASGRF1, EZH2, MUSK, FOXG1, CHRNA4, FGFR4, HAUS5, RP11-468E2.4, VASH2, WDR62, FXYD6, NSD2, TESMIN, HELZ2, ADM5
